Experiment (factor, cell type, genome): USF1 A549 HG19
Species: Homo sapiens
Database: ChEA3, ENCODE ChIP-seq library
Content: genes bound by the factor in one ENCODE ChIP-seq experiment

Putative targets (2528):
AAAS AAMP AARS1 AATF ABCA1 ABCA17P ABCB6 ABCB8 ABCC2 ABCF2 ABCF3 ABHD4 ABHD8 ABT1 ACAD9 ACADSB ACAP2 ACCS ACLY ACO2 ACOT13 ACOX1 ACP2 ACSF3 ACSL3
ACTG1 ACTN1 ACTR3B ACY1 ADAM10 ADAMTS17 ADAMTS6 ADAR ADAT2 ADAT3 ADCK1 ADCK5 ADGRF4 ADIPOR2 ADK ADNP2 ADPGK ADPRS ADSL AEN AFF4 AFMID AGA AGGF1 AGPAT4
AGTRAP AHR AIMP2 AKAP1 AKAP10 AKR1A1 AKR7A2 AKT1S1 ALCAM ALDH18A1 ALDH3A2 ALDH3B1 ALDH4A1 ALG1 ALG10 ALG10B ALG3 ALKBH2 ALKBH3 ALKBH4 ALKBH5 ALS2 ALX1 AMDHD2 AMN1
AMOTL2 AMPD2 AMZ2 AMZ2P1 ANAPC13 ANAPC2 ANAPC7 ANGEL1 ANK2 ANKHD1 ANKHD1-EIF4EBP3 ANKRA2 ANKRD12 ANKRD31 ANKRD36 ANKRD36B ANKRD40 ANLN ANP32E ANXA4 ANXA6 AP1S2 AP2B1 AP2S1 AP3D1
AP3M1 AP4E1 AP4M1 AP5Z1 APBB3 APEX1 APLN APRT APTX AQR ARAP1 ARF4 ARF6 ARFGEF2 ARHGAP1 ARHGAP11A ARHGAP12 ARHGAP39 ARHGAP45 ARHGDIA ARHGEF10 ARHGEF16 ARHGEF28 ARHGEF3 ARL2
ARL2-SNX15 ARL3 ARL5B ARL8B ARMC1 ARMC9 ARMCX3 ARMCX6 ARNT ARPC5 ARPC5L ARRB2 ARRDC2 ARRDC4 ARSK ARV1 ASB3 ASCC2 ASPH ASPM ASPSCR1 ASS1 ASXL1 ASXL2 ATAD2B
ATF1 ATF2 ATF4 ATF6 ATF6B ATF7IP ATG14 ATG16L1 ATG5 ATIC ATM ATP5MC1 ATP5ME ATP5MF ATP5MF-PTCD1 ATP5PB ATP6AP1 ATP6V0A1 ATP6V0B ATP6V0C ATP6V0D1 ATP6V0E1 ATP6V0E2 ATP6V1B2 ATP6V1C1
ATP6V1D ATP6V1E1 ATP6V1G1 ATP6V1H ATP7A ATPAF2 ATR ATRN ATXN1L ATXN2 ATXN3 AURKA AURKAIP1 AVL9 B3GALT6 B3GAT3 B3GNT9 BABAM2 BAG4 BANF1 BATF2 BATF3 BAX BAZ1B BBS1
BBS9 BCL6 BEX2 BEX3 BEX4 BFAR BIRC2 BIRC6 BIVM BLM BLOC1S1 BLOC1S3 BLOC1S6 BLTP2 BMS1 BMS1P4 BNIP1 BNIP3 BNIP3L BOD1 BOLA1 BOP1 BPNT1 BRCA2 BRD9
BRF2 BRI3 BTBD7 BTF3L4 BTG1 BUB3 C1QTNF2 C2CD5 CA5BP1 CABIN1 CACYBP CAD CAGE1 CAHM CALCOCO1 CAMK2D CAMKMT CAMLG CAMTA2 CAND1 CANX CAP1 CAPN10 CAPN7 CAPNS1
CAPZA2 CASC3 CASD1 CASP8 CATSPERG CBR1 CBX6 CBX8 CC2D1B CCAR1 CCAR2 CCDC121 CCDC126 CCDC137 CCDC144BP CCDC144CP CCDC146 CCDC167 CCDC18 CCDC191 CCDC43 CCDC47 CCDC51 CCDC57 CCDC61
CCDC86 CCDC88A CCDC9 CCDC97 CCNB1 CCNB2 CCNC CCNG1 CCNG2 CCNT1 CCNT2 CCT3 CD164 CD2BP2 CD320 CD46 CD63 CD68 CDC16 CDC50A CDC73 CDCA5 CDK10 CDK12 CDK20
CDK4 CDK5RAP1 CDK5RAP2 CDK5RAP3 CDK7 CDKL2 CDKL3 CDKN1B CDKN2AIP CEBPA CENPF CENPL CENPM CENPP CENPU CEP120 CEP162 CEP192 CEP63 CEP83 CERS6 CFDP1 CFL2 CGGBP1 CGN
CHAF1A CHAMP1 CHCHD1 CHCHD2 CHCHD3 CHD9 CHEK2 CHFR CHIC1 CHM CHMP2A CHMP2B CHMP6 CHSY1 CHTF8 CIAO3 CIPC CISD1 CKAP5 CLCN4 CLCN5 CLCN6 CLCN7 CLK2 CLK4
CLN3 CLP1 CLTA CLTC CLUH CMTR2 CNDP2 CNNM2 CNOT4 CNOT8 CNPPD1 CNPY2 CNST CNTLN COA4 COA5 COA7 COASY COG5 COG8 COIL COL6A4P1 COMMD1 COMMD2 COMMD3
COMMD3-BMI1 COMMD4 COMMD8 COMMD9 COMTD1 COPS2 COPS4 COPS7A COPS7B COPZ1 COQ10A COQ4 COQ7 COQ8A CORO1B CORO1C CORO7 CORO7-PAM16 COX11 COX16 COX5A COX7A2 COX7A2L CPSF1 CRB3
CREB3 CREBL2 CRELD1 CRY1 CSF1 CSTB CSTF1 CTCF CTDSP2 CTIF CTNS CTSB CTSD CTSF CTSL CTU2 CUEDC2 CUL4A CUL9 CUTA CWC25 CYB5D1 CYB5R5 CYBRD1 CYP24A1
CYTH3 D2HGDH DAD1 DARS2 DAZAP2 DBF4 DBI DCAF10 DCAF11 DCAF17 DCAKD DCK DCP1A DCTN4 DCTN5 DDAH2 DDB1 DDB2 DDIT3 DDIT4 DDTL DDX1 DDX10 DDX18 DDX19A
DDX21 DDX23 DDX39A DDX3X DDX41 DDX49 DDX54 DDX55 DDX59 DECR2 DENND6A DENR DEPDC1 DEPDC7 DERL1 DERL3 DESI2 DET1 DFFA DHCR7 DHDDS DHODH DHPS DHRS12 DHRS13
DHX30 DHX33 DHX34 DHX35 DHX37 DHX40 DHX58 DHX8 DIAPH1 DIAPH2 DIDO1 DIMT1 DIP2B DIS3L2 DLEU2 DLG4 DMAC2L DMAP1 DNA2 DNAAF1 DNAAF10 DNAAF19 DNAAF5 DNAH7 DNAI2
DNAJB12 DNAJB9 DNAJC1 DNAJC12 DNAJC14 DNAJC16 DNAJC2 DNAJC25 DNAJC25-GNG10 DNAJC7 DNAJC8 DNAJC9 DNASE1L1 DNASE2 DNLZ DOCK1 DOHH DOLK DPAGT1 DPH1 DPH2 DPH7 DPP3 DPP7 DPP9
DPY19L2 DPY19L2P2 DPY19L3 DPY19L4 DRC3 DRC9 DRG2 DSTN DSTYK DTWD1 DTX3 DUS1L DUS2 DUSP1 DUSP23 DUSP28 DUSP3 DUSP6 DVL2 DXO DYM DYNC2I1 DYRK1B DYRK3 DZIP1
E2F1 E2F4 E2F6 EARS2 EBP ECE2 ECH1 ECHDC1 ECI1 EEF1B2 EEF2 EEF2K EEPD1 EFCAB10 EFCAB7 EFTUD2 EGLN2 EIF1AD EIF1B EIF1B-AS1 EIF2B1 EIF2B2 EIF2B3 EIF2B4 EIF2D
EIF3A EIF3E EIF3F EIF3K EIF4A1 EIF4A3 EIF4B EIF4E2 EIF4EBP3 EIF4G1 EIF4H EIF5A2 ELAC1 ELAC2 ELF3 ELK1 ELOVL4 ELOVL5 ELOVL7 ELP3 EMC2 EMC4 EMC9 EME1 EME2
EMG1 EML4 ENC1 ENO1 ENO1-AS1 ENO2 ENOPH1 ENOX2 ENTPD6 EPB41L5 EPC1 EPG5 ERAL1 ERCC6 ERCC6L2-AS1 ERCC8 ERI1 ERLEC1 ERLIN1 ERLIN2 ERP29 ESCO1 ESF1 ESYT1 ESYT2
ESYT3 ETF1 ETFA ETNK1 ETV1 EXD2 EXD3 EXOC1 EXOC4 EXOSC1 EXOSC4 EXOSC5 EYA3 FAABTP FADD FADS1 FAF1 FAHD1 FAM131A FAM13A FAM168B FAM171B FAM174B FAM234A FAM3C
FAM47E FAM86B1 FAM86B2 FAN1 FANCC FASN FASTKD4 FASTKD5 FBF1 FBXL19-AS1 FBXL2 FBXL5 FBXO10 FBXO22 FBXO24 FBXO25 FBXO31 FBXO32 FBXO33 FBXO34 FBXO46 FBXW4 FBXW8 FDFT1 FDPS
FDX2 FEM1B FEN1 FGD6 FGF7P3 FGGY FH FITM2 FKBP15 FKBP2 FLAD1 FLVCR2 FMR1 FNBP4 FNDC3B FNIP1 FOSL2 FOXK1 FOXM1 FOXRED1 FOXRED2 FRA10AC1 FRAT2 FTCDNL1 FTL
FUBP3 FUCA2 FUNDC2 FUZ FZD1 FZD2 G6PC3 GAA GADD45B GADD45G GALE GALK2 GALNS GALNT11 GALNT14 GALT GAN GAPDH GAPVD1 GAR1 GAREM2 GARS1 GAS5 GATA4 GATA5
GATAD1 GATB GATD1 GBA1 GCAT GCLC GCN1 GCNT3 GEM GEMIN5 GEMIN7 GEMIN8 GET3 GET4 GFM1 GFM2 GFPT1 GGA2 GGACT GHDC GIGYF2 GIN1 GIT2 GK GKAP1
GLB1 GLOD4 GLRX5 GLYR1 GMFB GMNN GMPPA GMPPB GNA13 GNAI1 GNAI3 GNB1L GNB2 GNL2 GNL3 GNL3L GNPDA1 GNPDA2 GNPTG GNS GOLGA2 GOLGA3 GOLT1A GOPC GPAT4
GPATCH3 GPCPD1 GPN3 GPR137B GPR176 GPRASP3 GPRC5A GPS2 GPSM2 GPX1 GRB14 GRB2 GRK4 GRN GRPEL2 GSTCD GSTO2 GTF2A1 GTF2B GTF2E1 GTF2H1 GTF2H2 GTF2H2B GTF2H2C GTF2H2C_2
GTF2H3 GTF2IRD2 GTF2IRD2B GTF3A GTF3C2 GTF3C3 GTPBP1 GTPBP10 GUF1 GUSB GUSBP11 GUSBP2 GYG1 H2AC18 H2AC19 H2AZ1 H2AZ2 H2BC12 H2BC18 H2BC20P H3C14 H3C15 H4C14 H4C15 H4C2
H4C3 HABP4 HACL2 HADHA HADHB HAGH HAS2-AS1 HAS3 HCFC1R1 HCFC2 HDAC5 HEATR1 HECA HELQ HEMK1 HEMK2 HERC5 HERPUD1 HEXA HEXB HIF1A HIGD2A HINFP HLA-E HLF
HLTF HMBOX1 HMBS HMGB2 HMGCL HMGCS1 HMGN2 HMGXB3 HMOX1 HMOX2 HNRNPA1L2 HNRNPA3 HNRNPD HNRNPH1 HNRNPH2 HNRNPH3 HNRNPK HNRNPLL HNRNPM HNRNPR HNRNPUL1 HOGA1 HOTAIRM1 HOXA1 HOXA11
HOXA11-AS HOXA4 HOXA5 HOXA7 HOXB6 HOXB7 HOXC10 HOXC13 HOXC4 HOXC5 HOXC6 HOXC9 HOXD1 HOXD10 HOXD11 HOXD4 HPD HPS1 HPS3 HPS4 HPS5 HS1BP3 HSCB HSD11B1L HSDL1
HSF2 HSF2BP HSPA9 HSPBAP1 HSPD1 HSPE1 HSPE1-MOB4 HSPH1 HUS1 IARS1 ID1 ID2 IDH3B IDUA IER5 IFI35 IFT20 IFT38 IFT56 IGF2BP1 IGF2BP3 IGF2R IGHMBP2 IGSF9 IKBKB
IKBKG IKZF5 IL6R ILF3 ILK IMMT IMP3 IMP4 ING4 INO80B INO80B-WBP1 INPP5B INSIG1 INTS1 INTS10 INTS12 INTS5 INTS6 INTS6L INTS9 INTU IP6K1 IPO13 IPO4 IPO7
IPPK IRAK3 IRF1 IRF3 IRF9 IRS2 ISG20 ISOC2 ITFG2 ITGB3BP ITPR1 IVNS1ABP JMJD4 JMY JPX JRK JUNB KANSL3 KAT5 KAT6A KAT7 KBTBD4 KBTBD8 KCNE4 KCNG1
KCNH4 KCTD5 KCTD9 KDM1A KDM3B KDM4C KDM6A KHDC4 KHK KIAA0513 KIAA0586 KIDINS220 KIF11 KIF16B KLC4 KLF10 KLF11 KLF12 KLF13 KLF15 KLF3 KLF6 KLHDC3 KLHDC4 KLHL12
KLHL20 KLHL22 KLHL24 KLHL28 KLLN KPNA2 KPNA3 KPNA4 KPNB1 KRAS KRR1 KRTAP4-6 KRTCAP2 KYAT3 L2HGDH LACTB2 LAGE3 LAMP1 LAMTOR1 LAMTOR2 LAMTOR3 LAMTOR5 LAP3 LAPTM4A LAPTM4B
LARP4 LAS1L LASP1 LATS2 LBH LCORL LDHA LEMD3 LETM1 LGALS3BP LGALS8-AS1 LIG3 LIN28B LIN37 LIN52 LINC00111 LINC00240 LINC00471 LINC00482 LINC00494 LINC02381 LIPT1 LMAN2 LMAN2L LMLN
LMNB1 LMTK2 LNPK LONP1 LONRF3 LRCH4 LRIG3 LRPPRC LRRC41 LRRC49 LRRC58 LRRC59 LRRC8D LRWD1 LSG1 LSM1 LSM10 LTBR LTN1 LTO1 LUC7L2 LUC7L3 LYSMD1 LZTFL1 LZTS2
M6PR MACROD1 MAF MAFF MAFG MAL2 MALAT1 MAN1B1 MAN2C1 MANBA MANBAL MAP1LC3B MAP2K1 MAP9 MAPK1 MAPK12 MAPK1IP1L MAPK3 MAPK6 MAPK8IP3 MAPRE1 MAPRE2 MAPT MARCHF8 MARS1
MARS2 MARVELD2 MAST3 MATCAP2 MAX MBD5 MBLAC2 MBTPS2 MC1R MCCC1 MCCC2 MCM2 MCM8 MCMBP MCOLN1 MCRIP1 MCRS1 MDC1 MDH1 MDH2 MDN1 MDP1 MED11 MED18 MED23
MED26 MED28 MEF2A MEGF9 MEPCE METAP1D METTL1 METTL13 METTL18 METTL2A METTL8 METTL9 MFHAS1 MFSD1 MGAT1 MGAT2 MICAL2 MICU1 MID1IP1 MIEF1 MIEF2 MIEN1 MILIP MIMS1 MINDY2
MIOS MIPEP MIR1292 MIR1469 MIR1538 MIR181A2HG MIR22HG MIR3175 MIR3178 MIR3180-1 MIR3180-2 MIR3180-3 MIR3180-4 MIR3180-5 MIR320A MIR3917 MIR3928 MIR4470 MIR4521 MIR4522 MIR4638 MIR4674 MIR484 MIR550A2 MIR550B2
MIR564 MIR611 MIR632 MIR663A MITD1 MITF MKRN2 MLF1 MLLT1 MLPH MLX MMAA MMS19 MNAT1 MORN1 MOSPD2 MPV17 MRM1 MRM3 MRPL1 MRPL15 MRPL16 MRPL2 MRPL20 MRPL21
MRPL24 MRPL27 MRPL3 MRPL30 MRPL34 MRPL36 MRPL37 MRPL38 MRPL40 MRPL44 MRPL45 MRPL45P2 MRPL48 MRPL52 MRPL58 MRPS12 MRPS14 MRPS15 MRPS18C MRPS2 MRPS23 MRPS28 MRPS31 MRPS33 MRPS34
MRPS35 MRPS7 MSI2 MSTO2P MTAP MTCH1 MTCH2 MTDH MTERF1 MTERF2 MTERF3 MTERF4 MTF2 MTFP1 MTG1 MTHFD1 MTHFD2 MTHFR MTIF2 MTM1 MTMR14 MTMR8 MTMR9 MTO1 MTR
MTSS2 MTX3 MUS81 MXD3 MYBBP1A MYBL1 MYC MYL12A MYO19 MYO9A MZF1 N4BP2L1 NAA15 NAA38 NAA40 NABP1 NABP2 NACA NADK2 NAGK NAGLU NAGPA NAMPT NANP NAP1L5
NAPA NAPRT NARF NAT10 NCAPG2 NCAPH NCBP1 NCBP2 NCKAP1 NCOA3 NCOA6 NDE1 NDUFA12 NDUFA7 NDUFA9 NDUFAF1 NDUFAF2 NDUFAF4 NDUFB6 NDUFS1 NDUFS3 NDUFS7 NDUFV1 NECAP2 NEMP1
NEU1 NEURL2 NEURL4 NEUROD1 NFAT5 NFATC3 NFKBIB NFX1 NFXL1 NFYC NHLRC1 NHLRC3 NHP2 NIF3L1 NIP7 NISCH NIT1 NKAP NKAPP1 NKIRAS2 NKX3-1 NLE1 NME1 NME1-NME2 NMNAT1
NMRAL1 NMT1 NOC3L NOL10 NOL11 NOL6 NOL7 NOL8 NOLC1 NOMO1 NOMO2 NOMO3 NOP10 NOP14 NOP56 NOP58 NOSIP NOTCH2 NOTCH2NLA NOXA1 NPHP4 NPLOC4 NPM1 NPRL3 NPTN
NPY1R NR1D1 NR1D2 NR1H2 NR2C1 NR3C2 NR5A2 NRARP NRAS NRBF2 NRDC NSA2 NSL1 NSMCE2 NSMF NT5C NT5DC3 NTHL1 NTMT1 NUAK2 NUCB1 NUCLEOLIN NUDCD3 NUDT14 NUDT9
NUF2 NUP107 NUP155 NUP188 NUP35 NUP42 NUP50 NUP54 NUP88 NUP98 NUS1 OBI1 ODF2 OGDH OGDHL OLMALINC OPA1 OPA3 ORAI1 ORAI2 ORAI3 OSBP OSBPL1A OSBPL8 OSGEP
OSGIN1 OSTM1 OTUD3 OTUD7B OVCA2 P4HB PAAF1 PACC1 PACRGL PAFAH1B3 PAFAH2 PAGE4 PAIP2 PAK1IP1 PALB2 PAN2 PANK3 PANX1 PAQR5 PARL PARP2 PATL1 PBRM1 PBXIP1 PCBP1-AS1
PCBP2 PCED1A PCF11 PCID2 PCIF1 PCLO PCM1 PCYT1A PDCD2L PDCD4 PDCD6 PDCD6IP PDE12 PDE4A PDIA4 PDIA5 PDK3 PDP1 PDP2 PDX1 PDZD8 PEBP1 PECR PELP1 PEMT
PEPD PER1 PES1 PET117 PEX3 PEX7 PFAS PFDN2 PFKFB2 PGAP2 PGBD4 PHB1 PHB2 PHC3 PHF20 PHF20L1 PHF23 PHF7 PHKG2 PI4K2B PI4KA PIAS2 PIAS4 PIGL PIGP
PIGW PIGY PIH1D1 PIKFYVE PILRB PIM2 PINK1 PINX1 PIP4K2C PIP4P1 PIP5K1A PITPNA PITX3 PKM PKN1 PKN2 PKNOX1 PLA2G12A PLA2G4C PLA2G6 PLAAT3 PLBD2 PLCG2 PLD3 PLD6
PLEKHA6 PLEKHH3 PLEKHM1P1 PLEKHM3 PLIN2 PLK1 PLPP2 PLS1 PMM2 PMS2 PMS2P2 PMS2P4 PMS2P5 PMVK PNISR PNKD PNKP PNMA6A PNMA6B PNN PNO1 PNPLA7 PNPO PNPT1 POC1A
POFUT4 POGK POGLUT1 POGLUT2 POLDIP2 POLE3 POLE4 POLG POLR1A POLR1E POLR1G POLR2A POLR2J4 POLR3A POLR3B POLR3C POLR3D POLR3E POLR3G POLR3H POMZP3 POP1 POP7 PPA1 PPCDC
PPFIBP2 PPIA PPIB PPIH PPIL3 PPIL4 PPIP5K1 PPOX PPP1R12B PPP1R12C PPP1R13L PPP1R3B PPP1R3C PPP1R3D PPP2R3C PPP4R1L PPP4R3B PPP6C PPT1 PRAF2 PRC1 PRDX3 PRDX4 PRELID1 PREPL
PRICKLE3 PRKAB2 PRKAG1 PRKAR1A PRKAR2B PRKCSH PRMT1 PRMT3 PRPF19 PRPF3 PRPF31 PRPF39 PRPF6 PRPSAP2 PRR13 PRRC2C PSAP PSENEN PSMA4 PSMB3 PSMC2 PSMC4 PSMD11 PSMD3 PSMD4
PSMD6 PSMD8 PSMD9 PSME3 PSME3IP1 PSMG3 PSMG3-AS1 PTCD3 PTCH1 PTDSS2 PTEN PTGES2 PTGR2 PTGS2 PTK2B PTP4A1 PTP4A2 PTPDC1 PTPN1 PTPN23 PTPRS PTRH2 PUM3 PURA PUS1
PUS7 PYCR2 QSOX2 QTGAL QTRT1 QTRT2 RAB11FIP1 RAB18 RAB21 RAB22A RAB24 RAB29 RAB31 RAB32 RAB39A RAB3GAP2 RAB3IL1 RAB4A RAB4B RAB4B-EGLN2 RAB5A RAB5B RAB7A RABEP1 RABEPK
RABL3 RACGAP1 RAD23A RAD50 RAD51AP1 RAD51D RAD52 RAD9A RAD9B RAET1K RAI14 RALGAPA1 RAMAC RAN RANBP2 RANGRF RAP1GAP RAPGEF3 RAPGEF6 RARG RARS1 RASA4 RASSF10 RBBP6 RBKS
RBM15B RBM19 RBM25 RBM28 RBM39 RBM43 RBM6 RBMXL1 RBSN RBX1 RC3H2 RCBTB1 RCCD1 RCHY1 RCL1 RECQL5 RELB REPIN1 RER1 RETREG2 REV1 REXO2 REXO4 RFESD RFXANK
RGL1 RGS5 RGS7 RGS9BP RHBDD1 RHBDF2 RHCG RHEB RHEBL1 RHOBTB3 RHOT2 RIDA RIF1 RINT1 RIOK1 RLF RLIM RMDN1 RMI1 RMND1 RMRP RNASEH1 RNASEH1-DT RNASEK RNF115
RNF13 RNF145 RNF146 RNF166 RNF181 RNF185 RNF34 RNF44 RNF7 RNFT2 RNMT RNU11 RNU12 RNU4ATAC RPA1 RPAIN RPF2 RPIA RPL10 RPL13A RPL13AP5 RPL18 RPL19 RPL22L1 RPL23
RPL23A RPL24 RPL27 RPL29 RPL36AL RPL37 RPL38 RPL5 RPL7L1 RPL8 RPLP1 RPP38 RPPH1 RPS11 RPS14 RPS15 RPS16 RPS17 RPS19BP1 RPS20 RPS21 RPS26 RPS27 RPS28 RPS29
RPS3A RPS4Y1 RPS5 RPS6 RPS7 RPS8 RPS9 RPSA RPUSD4 RRAGB RRAGD RRAS RREB1 RRM1 RRN3P3 RRP1 RRP12 RRP15 RRP1B RRP8 RRP9 RRS1 RSAD1 RSPRY1 RSRC2
RTTN RUFY1 RUSC1-AS1 RUSC2 RUVBL1 S100A6 S100PBP SACK1G SACM1L SAE1 SAMM50 SAP30 SAP30BP SAR1B SARS2 SART1 SASH1 SBDS SBDSP1 SBNO2 SC5D SCAF1 SCAF11 SCAMP3 SCAMP4
SCAND2P SCAP SCARB2 SCFD2 SCLY SCNM1 SCPEP1 SCRN2 SDAD1 SDF4 SDHB SDHC SDR39U1 SEC11A SEC11C SEC13 SEC14L1 SEC22B SEC23IP SEC24A SEC61A2 SECISBP2 SECISBP2L SELENOS SEMA3E
SENP2 SENP3 SENP3-EIF4A1 SEPHS2 SEPTIN2 SEPTIN3 SEPTIN7P9 SETD6 SETDB1 SETMAR SF3A3 SF3B1 SFT2D2 SFXN2 SFXN4 SGF29 SGO1 SGSH SGTA SH3GL1 SHF SHMT1 SIPA1L3 SIRAL1 SIRT1
SIRT2 SKAP2 SKIC3 SLC11A2 SLC12A7 SLC15A4 SLC16A1 SLC16A6 SLC19A2 SLC1A5 SLC25A11 SLC25A13 SLC25A16 SLC25A19 SLC25A32 SLC25A33 SLC25A36 SLC25A38 SLC25A39 SLC25A4 SLC25A40 SLC25A44 SLC25A46 SLC25A5 SLC25A51
SLC26A11 SLC26A2 SLC2A13 SLC30A6 SLC31A1 SLC31A2 SLC33A1 SLC35A3 SLC35A4 SLC35A5 SLC35B2 SLC35B4 SLC35D4 SLC35E3 SLC36A1 SLC37A3 SLC37A4 SLC38A7 SLC39A11 SLC39A13 SLC39A14 SLC39A3 SLC3A2 SLC41A1 SLC43A1
SLC4A2 SLC60A2 SLC66A1 SLC68A1 SLC6A15 SLC6A6 SLC7A5P2 SLC9A5 SLC9A8 SLF2 SLX1A SLX1B SLX9 SMAD6 SMARCD1 SMARCD2 SMCR8 SMG5 SMG7-AS1 SMG8 SMG9 SMIM26 SMNDC1 SMYD4 SNAP29
SNAPC5 SNF8 SNHG1 SNHG10 SNHG12 SNHG20 SNHG7 SNHG8 SNIP1 SNN SNORD104 SNRNP27 SNRNP48 SNRNP70 SNRPA SNRPA1 SNRPB SNRPC SNRPE SNRPF SNX1 SNX13 SNX16 SNX17 SNX2
SNX5 SNX8 SOAT1 SOCS3 SOCS4 SOCS5 SPART-AS1 SPATA12 SPCS2 SPG11 SPG21 SPHK2 SPNS1 SPOCD1 SPPL3 SPRYD4 SPSB2 SPTLC1 SPTLC2 SRBD1 SREK1IP1 SRFBP1 SRM SRP54 SRP68
SRPRA SRRD SRRM1 SRSF3 SRSF7 SSBP1 SSBP2 SSNA1 SSR1 SSR3 ST13 ST3GAL1 ST3GAL5 ST6GALNAC3 ST7 STAG3L1 STAG3L2 STAG3L3 STAG3L4 STAMBP STARD10 STAT1 STAT2 STK17B STK25
STK4 STMN1 STOM STOML2 STRBP STX16 STX16-NPEPL1 STX18 STX18-AS1 STX5 STX6 STX8 STXBP4 STYXL1 SUB1 SUGT1 SUMF1 SUMO3 SUPT16H SUPT5H SUPT7L SURF6 SUZ12 SWAP70 SWI5
SYMPK SYNRG SYPL2 SYT13 SYT5 TACO1 TADA1 TAF10 TAF12 TAF1C TAF4B TAF5 TAF5L TAF6L TAF8 TAGLN2 TARS1 TARS2 TASP1 TATDN2 TATDN3 TBC1D13 TBC1D15 TBC1D17 TBC1D19
TBC1D20 TBC1D25 TBC1D5 TBC1D8 TBCB TBCD TBCE TBCEL TBK1 TBL1X TBL3 TCEAL1 TCEAL3 TCEAL4 TCEAL8 TCEAL9 TCEANC TCEANC2 TCF12 TCHP TCN2 TDG TDP2 TDRD3 TEAD1
TEF TEFM TEKT4P2 TELO2 TEN1 TEN1-CDK3 TENT5B TESK2 TEX10 TFAP4 TFB2M TFCP2 TGFB2 TGFBRAP1 TGS1 THADA THAP10 THAP5 THAP6 THAP7 THAP7-AS1 THEM4 THNSL1 THOC6 THRAP3
THSD1P1 THUMPD2 THUMPD3 TIGD1 TIMELESS TIMM10 TIMM13 TIMM22 TIMM44 TIMM8A TIMM9 TIPARP TK1 TKFC TLCD1 TLCD3A TLE3 TLE6 TLN1 TM7SF3 TM9SF4 TMBIM6 TMED1 TMED10 TMED2
TMED5 TMED7 TMED7-TICAM2 TMEFF2 TMEM101 TMEM102 TMEM108 TMEM115 TMEM116 TMEM120A TMEM120B TMEM126A TMEM126B TMEM129 TMEM131 TMEM132A TMEM135 TMEM144 TMEM147 TMEM14C TMEM150A TMEM169 TMEM17 TMEM179B TMEM18
TMEM184A TMEM186 TMEM198B TMEM222 TMEM232 TMEM41A TMEM42 TMEM59 TMEM60 TMEM68 TMEM69 TMEM79 TMEM94 TMEM97 TMEM9B TMUB1 TMUB2 TNFAIP1 TNFRSF21 TNFSF9 TNKS2 TNPO2 TNS4 TOB1 TOB2
TOGARAM1 TOLLIP TOMM20 TOMM5 TOP3A TOP3B TOR1A TOR1AIP2 TOR3A TP53INP1 TP53RK TPD52 TPD52L2 TPP1 TPP2 TPRG1L TPRKB TPRN TRAPPC2B TRAPPC2L TRAPPC3 TRAPPC8 TRIB1 TRIM11 TRIM25
TRIM37 TRIM44 TRIM46 TRIP13 TRIP4 TRIP6 TRMT1 TRMT112 TRMT2A TRMT6 TRMT61A TRMT61B TRNT1 TRPC4AP TRPM7 TRUB2 TSC1 TSC2 TSC22D4 TSEN15 TSEN2 TSEN34 TSFM TSLIG3B TSN
TSNARE1 TSR2 TTC1 TTC3 TTC33 TTC4 TTLL11 TTLL4 TUBA1C TUBB4B TUFM TUT1 TVP23B TXLNG TXLNGY TXN TXNDC12 TXNDC9 TXNIP TXNL1 TYW5 U2AF1 U2AF1L4 U2AF2 U2SURP
UACA UBA1 UBA2 UBA52 UBAC1 UBAP2L UBB UBE2B UBE2C UBE2D2 UBE2D4 UBE2V2 UBE3D UBE4B UBFD1 UBOX5 UBXN1 UBXN6 UBXN8 UCHL5 UCK2 UCKL1 UHRF2 ULBP1 ULK3
ULK4 UNC50 UNC79 UNC93B1 UNK UPF2 UPF3B UPP1 UQCR11 UQCRFS1 UQCRH URB2 URGCP UROD USF2 USP14 USP15 USP2 USP20 USP28 USP3 USP30 USP32 USP36 USP39
USP5 USP6NL USPL1 UTP11 UTP14A UTP15 UTP18 UTP20 UTP25 UTP3 UTP4 UTP6 UVSSA VAC14 VAPA VASN VASP VEZT VGF VGLL4 VIPR1 VMA12 VMA21 VMP1 VPS11
VPS13C VPS16 VPS18 VPS25 VPS26A VPS26C VPS29 VPS33A VPS35 VPS37B VPS37C VPS41 VPS50 VPS53 VPS72 VPS8 VTN VTRNA1-1 VTRNA1-2 WARS1 WASHC2A WASHC2C WASHC2EP WASHC4 WASHC5
WBP2 WBP2NL WDFY1 WDPCP WDR11 WDR17 WDR19 WDR24 WDR25 WDR31 WDR33 WDR36 WDR43 WDR6 WDR7 WDR75 WDR77 WDR81 WDR89 WDR90 WDSUB1 WEE1 WLS WSB1 WTAP
WWP2 XKR9 XPNPEP1 XPOT XRCC3 XRN2 XRRA1 XYLB YAF2 YAP1 YBX1 YBX2 YIF1B YIPF2 YIPF6 YJU2 YPEL1 YTHDC2 YTHDF1 YWHAB YWHAE YWHAQ ZBED3 ZBED8L ZBTB11
ZBTB21 ZBTB24 ZBTB25 ZBTB26 ZBTB4 ZBTB40 ZC3H10 ZC3H11A ZC3H18 ZC3H6 ZC3HC1 ZCCHC3 ZCCHC4 ZCCHC8 ZDHHC16 ZDHHC4 ZER1 ZFAND5 ZFP62 ZFPL1 ZFYVE1 ZFYVE21 ZFYVE26 ZHX2 ZMPSTE24
ZMYM6 ZMYND12 ZNF114 ZNF124 ZNF195 ZNF2 ZNF202 ZNF205 ZNF207 ZNF221 ZNF225 ZNF26 ZNF263 ZNF268 ZNF276 ZNF280A ZNF286A ZNF286B ZNF292 ZNF3 ZNF302 ZNF322 ZNF324 ZNF335 ZNF354A
ZNF384 ZNF394 ZNF408 ZNF410 ZNF417 ZNF461 ZNF490 ZNF507 ZNF512 ZNF513 ZNF526 ZNF527 ZNF547 ZNF551 ZNF554 ZNF565 ZNF566 ZNF569 ZNF579 ZNF586 ZNF587 ZNF593 ZNF598 ZNF628 ZNF646
ZNF668 ZNF669 ZNF706 ZNF76 ZNF767P ZNF770 ZNF771 ZNF775 ZNF783 ZNF789 ZNF79 ZNF791 ZNF81 ZNF814 ZNF815P ZNF837 ZNF84 ZNF862 ZNHIT6 ZNRD2 ZNRF2 ZNRF3 ZP3 ZRANB2 ZSCAN22
ZSWIM4 ZSWIM7 ZSWIM8
